Smc5-Smc6 complex
Sus scrofa, Gene Ontology annotations

A conserved complex that contains a heterodimer of SMC proteins (Smc5p and Smc6p, or homologs thereof) and several other proteins, and is involved in DNA repair and maintaining cell cycle arrest following DNA damage. In S. cerevisiae, this is an octameric complex called Mms21-Smc5-Smc6 complex, with at least five of its subunits conserved in fission yeast and humans.

Identifier: GO:0030915
Parent terms: is a SUMO ligase complex; part of condensed chromosome
Aspect: cellular component
Evidence codes: IBA biological aspect of ancestor; IEA electronic annotation

Genes annotated directly (5):
- NSMCE1 (NSE1 homolog, SMC5-SMC6 complex component): part of, IEA; IBA
- SMC6 (structural maintenance of chromosomes 6): part of, IBA; IEA
- NSMCE4A (NSE4 homolog A, SMC5-SMC6 complex component): part of, IEA; IBA
- SMC5 (structural maintenance of chromosomes 5): part of, IBA; IEA
- NSMCE2 (NSE2 (MMS21) homolog, SMC5-SMC6 complex SUMO ligase): part of, IEA; IBA
